Organism: Homo sapiens
Source: miEAA, NPInter precursor

microRNAs (3):
- hsa-mir-122
- hsa-mir-148a
- hsa-mir-148b

microRNA set: AC124944.2
